Organism: Mus musculus
Source: miEAA, miRBase Seed family mature

microRNAs (1):
mmu-miR-3071-3p

microRNA set: UCAUCAA
